Disease: prostate disease
Species: Rattus norvegicus
Database: Alliance of Genome Resources disease annotations
Description: Pathological processes involving the PROSTATE or its component tissues.
Identifier: DOID:47
Synonyms: prostatic disease; prostatic diseases
Parent terms: is a male reproductive system disease
Child terms with annotated genes: prostatic hypertrophy (28); prostate calculus (1); prostatitis (11); Prostatic Neoplasms (426)
Further genes annotated only to more specific terms: 407
Evidence codes: IEA electronic annotation; IEP expression pattern

Associated genes (51):
- Prss2 (protease, serine, 2): marker via orthology, IEA based on PRSS2 (Hsa)
- Atm (ATM serine/threonine kinase): marker via orthology, IEA based on ATM (Hsa)
- Timp4 (TIMP metallopeptidase inhibitor 4): marker via orthology, IEA based on TIMP4 (Hsa)
- Prss2l1 (protease, serine, 2 like 1): marker via orthology, IEA based on PRSS2 (Hsa)
- Try5 (trypsin 5): marker via orthology, IEA based on PRSS2 (Hsa)
- Manf (mesencephalic astrocyte-derived neurotrophic factor): implicated via orthology, IEA based on MANF (Hsa)
- Fgf8 (fibroblast growth factor 8): marker via orthology, IEA based on FGF8 (Hsa)
- Aurkb (aurora kinase B): marker via orthology, IEA based on AURKB (Hsa)
- Insr (insulin receptor): marker via orthology, IEA based on INSR (Hsa)
- Phb1l2 (prohibitin 1 like 2): marker via orthology, IEA based on PHB1 (Hsa)
- St14 (ST14 transmembrane serine protease matriptase): marker via orthology, IEA based on ST14 (Hsa)
- Rela (RELA proto-oncogene, NF-kB subunit): marker via orthology, IEA based on RELA (Hsa)
- Smad4 (SMAD family member 4): marker via orthology, IEA based on SMAD4 (Hsa)
- Tp63 (tumor protein p63): marker via orthology, IEA based on TP63 (Hsa)
- Prss3 (serine protease 3): marker via orthology, IEA based on PRSS2 (Hsa)
- Fgf6 (fibroblast growth factor 6): marker via orthology, IEA based on FGF6 (Hsa)
- Jun (Jun proto-oncogene, AP-1 transcription factor subunit): marker via orthology, IEA based on JUN (Hsa) | implicated via orthology, IEA based on JUN (Hsa)
- Btg2 (BTG anti-proliferation factor 2): marker via orthology, IEA based on BTG2 (Hsa)
- Wnt11 (Wnt family member 11): marker via orthology, IEA based on WNT11 (Hsa)
- Map2k4 (mitogen activated protein kinase kinase 4): marker via orthology, IEA based on MAP2K4 (Hsa)
- Apex1 (apurinic/apyrimidinic endodeoxyribonuclease 1): implicated via orthology, IEA based on APEX1 (Hsa) | marker via orthology, IEA based on APEX1 (Hsa)
- Kat5 (lysine acetyltransferase 5): marker via orthology, IEA based on KAT5 (Hsa)
- Ptgs2 (prostaglandin-endoperoxide synthase 2): marker via orthology, IEA based on PTGS2 (Hsa) | implicated via orthology, IEA based on PTGS2 (Hsa)
- Map2k7 (mitogen activated protein kinase kinase 7): marker via orthology, IEA based on MAP2K7 (Hsa)
- Map3k7 (mitogen activated protein kinase kinase kinase 7): implicated via orthology, IEA based on MAP3K7 (Hsa)
- Try10 (trypsin 10): marker via orthology, IEA based on PRSS2 (Hsa)
- Mad1l1 (mitotic arrest deficient 1 like 1): implicated via orthology, IEA based on MAD1L1 (Hsa)
- Acp3 (acid phosphatase 3): implicated via orthology, IEA based on ACP3 (Hsa)
- Hdac1l (histone deacetylase 1-like): marker via orthology, IEA based on HDAC1 (Hsa)
- Serpinf1 (serpin family F member 1): implicated via orthology, IEA based on SERPINF1 (Hsa)
- Cdkn1b (cyclin-dependent kinase inhibitor 1B): marker via orthology, IEA based on CDKN1B (Hsa)
- Phb1 (prohibitin 1): marker via orthology, IEA based on PHB1 (Hsa)
- Slc30a4 (solute carrier family 30 member 4): marker via orthology, IEA based on SLC30A4 (Hsa)
- Areg (amphiregulin): marker via orthology, IEA based on AREG (Hsa)
- Sod2 (superoxide dismutase 2): implicated via orthology, IEA based on SOD2 (Hsa)
- Carm1 (coactivator-associated arginine methyltransferase 1): marker via orthology, IEA based on CARM1 (Hsa)
- Rxra (retinoid X receptor alpha): marker, IEP PMID:15318950
- Aurka (aurora kinase A): marker via orthology, IEA based on AURKA (Hsa)
- Acvr2a (activin A receptor type 2A): implicated via orthology, IEA based on ACVR2A (Hsa)
- Cdk1 (cyclin-dependent kinase 1): implicated via orthology, IEA based on CDK1 (Hsa)
- LOC102554637 (anionic trypsin-2-like): marker via orthology, IEA based on PRSS2 (Hsa)
- Flt1 (Fms related receptor tyrosine kinase 1): marker via orthology, IEA based on FLT1 (Hsa)
- Bsg (basigin): implicated via orthology, IEA based on BSG (Hsa)
- Map2k6 (mitogen-activated protein kinase kinase 6): implicated via orthology, IEA based on MAP2K6 (Hsa)
- Fzd4 (frizzled class receptor 4): marker via orthology, IEA based on FZD4 (Hsa)
- Igf1 (insulin-like growth factor 1): marker, IEP PMID:19171036
- Amacr (alpha-methylacyl-CoA racemase): marker via orthology, IEA based on AMACR (Hsa)
- Hdac1 (histone deacetylase 1): marker via orthology, IEA based on HDAC1 (Hsa)
- Prss8 (serine protease 8): marker via orthology, IEA based on PRSS8 (Hsa)
- Esr2 (estrogen receptor 2): marker via orthology, IEA based on ESR2 (Hsa)
- Csf1r (colony stimulating factor 1 receptor): marker via orthology, IEA based on CSF1R (Hsa)
